Organism: Mus musculus
Source: MSigDB 2026.2.Mm, Mammalian Phenotype Ontology

Members (41):
- Rln1 (relaxin 1)
- Tnfrsf11a (tumor necrosis factor receptor superfamily, member 11a, NFKB activator)
- Il13 (interleukin 13)
- Nrg1 (neuregulin 1)
- Gja1 (gap junction protein, alpha 1)
- B4galt1 (UDP-Gal:betaGlcNAc beta 1,4- galactosyltransferase, polypeptide 1)
- Gsn (gelsolin)
- Cuzd1 (CUB and zona pellucida-like domains 1)
- Stat6 (signal transducer and activator of transcription 6)
- Esr2 (estrogen receptor 2 (beta))
- Il4 (interleukin 4)
- Neurl1a (neuralized E3 ubiquitin protein ligase 1A)
- Anpep (alanyl aminopeptidase, membrane)
- Csf1 (colony stimulating factor 1 (macrophage))
- Skil (SKI-like proto-oncogene)
- Frmd3 (FERM domain containing 3)
- Dgat1 (diacylglycerol O-acyltransferase 1)
- Ube3a (ubiquitin protein ligase E3A)
- Ccnd1 (cyclin D1)
- Stat5a (signal transducer and activator of transcription 5A)
- Chuk (conserved helix-loop-helix ubiquitous kinase)
- Areg (amphiregulin)
- Gt(ROSA)26Sor (gene trap ROSA 26, Philippe Soriano)
- Mir31 (microRNA 31)
- Tnfsf11 (tumor necrosis factor (ligand) superfamily, member 11)
- Pxmp2 (peroxisomal membrane protein 2)
- Tnfaip3 (tumor necrosis factor, alpha-induced protein 3)
- Mybl1 (Myb proto-oncogene like 1)
- Mir193b (microRNA 193b)
- Cav1 (caveolin 1, caveolae protein)
- Pgr (progesterone receptor)
- Lbh (limb-bud and heart)
- Zfp157 (zinc finger protein 157)
- Id2 (inhibitor of DNA binding 2)
- Npy4r (neuropeptide Y receptor Y4)
- Socs5 (suppressor of cytokine signaling 5)
- Csf1r (colony stimulating factor 1 receptor)
- Sirt1 (sirtuin 1)
- Pin1 (peptidyl-prolyl cis/trans isomerase, NIMA-interacting 1)
- Lif (leukemia inhibitory factor)
- Igfbp7 (insulin-like growth factor binding protein 7)

Gene list: MP_ABNORMAL_MAMMARY_GLAND_GROWTH_DURING_PREGNANCY
anomaly in the extensive and rapid branching of the mammary ducts, expansion of mammary epithelium in the stroma between the ducts with or without abnormalities in nipple maturation in preparation for lactation
Exact source: MP:0006269
